Eprpp
Caenorhabditis elegans, Alliance of Genome Resources curated wild-type expression

embryonic cell

Identifier: WBbt:0006277
Parent terms: is a E lineage cell; is a embryonic cell

Genes expressed here (4):
- elt-2 (Transcription factor elt-2): (Nematoda Life Stage, in situ reporter) PMID:9659934; (Nematoda Life Stage, immunohistochemistry) PMID:9659934
- F53H8.3 (Major facilitator superfamily (MFS) profile domain-containing protein): (Nematoda Life Stage, in situ reporter) PMID:11997343
- nhr-79 (Nuclear hormone receptor family member nhr-79;Nuclear receptor domain-containing protein): (Nematoda Life Stage, in situ reporter) PMID:11997343
- rsks-1 (Ribosomal protein S6 kinase beta): (Nematoda Life Stage, in situ reporter) PMID:11997343
